Organism: Homo sapiens
Source: PathWhiz, Enrichment Map gene sets

Genes (21):
ACACA, ACAT1, ACOT12, ACSS2, ACYP1, AKR1B1, ALDH2, DLAT, DLD, GLO1, GRHPR, HAGH, LDHA, LDHD, MDH1, ME1, PC, PCK1, PDHA1, PDHB, PKLR

Pathway: Pyruvate Metabolism
Identifier: PW000054
